Organism: Rattus norvegicus
Source: Alliance of Genome Resources disease annotations
Evidence codes: IEA electronic annotation

Associated genes (1):
- Prkar1a (protein kinase cAMP-dependent type I regulatory subunit alpha): implicated via orthology, IEA based on Prkar1a (Mmu)

Further genes annotated to more specific terms (3):
- Pde11a (phosphodiesterase 11A)
- Pde8b (phosphodiesterase 8B)
- Prkaca (protein kinase cAMP-activated catalytic subunit alpha)

Disease: primary pigmented nodular adrenocortical disease
An adrenal cortex disease characterized by small to normal sized adrenal glands containing multiple small cortical pigmented nodules.
Identifier: DOID:0060280
Synonyms: PPNAD
Parent terms: is a adrenal cortex disease
Child terms with annotated genes: primary pigmented nodular adrenocortical disease 1 (1); primary pigmented nodular adrenocortical disease 2 (1); primary pigmented nodular adrenocortical disease 3 (1); primary pigmented nodular adrenocortical disease 4 (1)
